PMC10247733-41408 2023 863 MOESM2 ESM.pdf-343-NEK11 NEK11
Homo sapiens, Enrichr library Rummagene kinases

Study: PMC10247733
Set type: gene sets mined from supplementary tables of open-access papers
Resource: https://rummagene.com/

Genes (39):
- NEK2 (NIMA related kinase 2)
- NEK3 (NIMA related kinase 3)
- NEK4 (NIMA related kinase 4)
- NEK5 (NIMA related kinase 5)
- NEK6 (NIMA related kinase 6)
- NEK7 (NIMA related kinase 7)
- NEK8 (NIMA related kinase 8)
- NEK9 (NIMA related kinase 9)
- NELFA (negative elongation factor complex member A)
- NELFB (negative elongation factor complex member B)
- NELFCD (negative elongation factor complex member C/D)
- NELFE (negative elongation factor complex member E)
- NELL1 (neural EGFL like 1)
- NELL2 (neural EGFL like 2)
- NEMF (nuclear export mediator factor)
- NENF (neudesin neurotrophic factor)
- NEO1 (neogenin 1)
- NES (nestin)
- NET1 (neuroepithelial cell transforming 1)
- NETO1 (neuropilin and tolloid like 1)
- NETO2 (neuropilin and tolloid like 2)
- NEU1 (neuraminidase 1)
- NEU2 (neuraminidase 2)
- NEU3 (neuraminidase 3)
- NEU4 (neuraminidase 4)
- NEURL1 (neuralized E3 ubiquitin protein ligase 1)
- NEURL1B (neuralized E3 ubiquitin protein ligase 1B)
- NEURL2 (neuralized E3 ubiquitin protein ligase 2)
- NEURL3 (neuralized E3 ubiquitin protein ligase 3)
- NEURL4 (neuralized E3 ubiquitin protein ligase 4)
- NEUROD1 (neuronal differentiation 1)
- NEUROD2 (neuronal differentiation 2)
- NEUROD4 (neuronal differentiation 4)
- NEUROD6 (neuronal differentiation 6)
- NEUROG1 (neurogenin 1)
- NEUROG2 (neurogenin 2)
- NEUROG3 (neurogenin 3)
- NEXN (nexilin F-actin binding protein)
- NF1 (neurofibromin 1)
